# inner layer of the larval mushroom body

Organism: Drosophila melanogaster
Source: Alliance of Genome Resources curated wild-type expression

Inner layer of the third instar larval mushroom body, encompassing the pedunculus and lobes. It is surrounded by the outer layer. Part of the larval-born gamma type Kenyon cells are contained in this layer.

Genes expressed here (6):
- ey (eyeless): (third instar larval stage, in situ reporter); (third instar larval stage, in situ reporter) PMID:20702697
- fru (fruitless): (third instar larval stage, in situ reporter); (third instar larval stage, in situ reporter) PMID:20702697
- Mef2 (Myocyte enhancer factor 2): (third instar larval stage, in situ reporter) PMID:20702697
- neur (neuralized): (third instar larval stage, in situ reporter); (third instar larval stage, in situ reporter) PMID:20702697
- scb (scab): (third instar larval stage, in situ reporter); (third instar larval stage, in situ reporter) PMID:20702697
- Tab2 (TAK1-associated binding protein 2): (third instar larval stage, in situ reporter) PMID:20702697

Identifier: FBbt:00110202
Parent terms: is a synaptic neuropil layer; is a mushroom body neuropil subdivision; part of embryonic/larval mushroom body
